Organism: Xenopus laevis
Source: Gene Ontology annotations
Aspect: biological process
Evidence codes: IEA electronic annotation; ISS sequence or structural similarity

Genes annotated directly (2):
- mtdh.L (metadherin L homeolog): acts upstream of or within, IEA
- mtdh.S (metadherin S homeolog): acts upstream of or within, IEA

Genes annotated directly: acts upstream of or within, ISS (5):
aplnr.S aplnr.L btg1.S fgf2.L fgf1.L

GO term: positive regulation of angiogenesis
Any process that activates or increases angiogenesis.
Identifier: GO:0045766
Synonyms: up regulation of angiogenesis; up-regulation of angiogenesis; upregulation of angiogenesis
Parent terms: is a regulation of angiogenesis; is a positive regulation of vasculature development
Regulates: positively regulates angiogenesis
